Organism: Homo sapiens
Source: ChEA3 tissue library, upper GI
Content: genes co-expressed with the factor in samples of this tissue

Co-expressed genes (300):
GPS2P2 C1GALT1P1 LTO1P1 RPSAP37 RP5-1120P11.4 GUCY1B1 RP11-62E14.2 RP11-67P15.1 RP11-591L14.1 AP001052.1 DUSP8P5 ZNF222 NOSIP ZNF737 ENPP3 LINC01556 TKTL1 RP11-119H12.4 CTD-2550O8.7 TERF1P1 ZNF602P YBX1P1 LPA ZNF362 HMGN1P15
GULP1 PHC1P1 RP11-713H12.1 AP006285.1 AP006285.2 C3orf38 RP11-123C21.2 LY6G6C TTLL2 ZNF789 RPS4XP11 FSAF1 RSPO2 TBX22 GUSBP5 ZNF19 NBPF8 AC108925.1 EXD2 PJA1 MFAP4 MMP2 LA16C-306E5.1 CLTRN RP11-1060J15.3
RP11-179H18.5 CMC1 RP11-483K5.2 MS4A4E CLEC17A EEF1B2P8 ESF1 AC055733.1 MAP2K6 AC079807.3 ENO1P1 MTM1 ZNF502 DUSP10 SLC7A13 NPR3 CAPRIN2 TCF21 AC113404.1 RPL7P41 SPAG4 AC017079.4 RP11-118H4.1 PRICKLE1 ACP1
CDH10 KYAT3 GPC3 PATL2 WDR18 MASTL P2RY10 EIF3F MDK CYTL1 HELQ RP11-396M11.1 P3H4 RP11-627K11.1 GSTCD GALNTL5 RP3-455J7.3 TERB2 CH17-248H7.3 RP4-583P15.15 SOCS1 MAPK7 PEX39 RALGPS2 ST20-MTHFS
CERCAM ZNF321P THOC1 SDHD ZNF90P1 AC079250.1 RPS5 AC007163.1 HTR1DP1 PEPD SMIM8 CYP20A1 ARAP3 CARM1LP REDIC1 ABHD14A RGP1 TIMM9P2 MRGPRX3 CGB1 FHDC1 SLC22A16 CTC-543D15.1 INSL4 TBC1D19
ASB16 FAM27E3 TUT1 FBXO17 RAD51AP1P1 STOX2 HPDL ITK NDST4 EIF3E SPACA9 SLC6A11 SLC19A3 RPLP1 SMO HOXB6 NXNL1 CHD1L RP11-208P4.1 LEP TMEM221 SHPK YAE1 CWC27 EXOSC8
RPL39 CH17-164J11.1 GLIS1 UTP25 AC004158.1 CHRNE FAS RP11-92K2.2 PLSCR5 TMEM100 SLITRK6 RPL7AP6 RPL10 STIMATE-MUSTN1 HDHD5 MAPK10 RP1-95L4.3 RP11-526A4.1 PHYKPL FBN3 CFAP68 MAP7D3 RPS26P3 RPL24P2 ZNF43
TUBD1 AIFM1 WBP2 SP9 KIF2A TTC38 CGAS TREH DDX47 ALKBH6 ARHGAP24 FHIT LTBP4 TMEM134 TRIM61 ANKRD39 TSPAN32 PCDH18 LGALS17A TENT5A ANKRD2 METAP1D HPCAL1 RHOBTB3 VRK2
RP11-472I20.5 TBC1D3L PRTFDC1 SMG9 ZNHIT6 RP11-26H16.1 LHPP COL5A1 FGFR4 KRT18P61 SPACA6 ATXN7L2 RP11-372E1.1 RNF212 PIWIL2 DNAJB7 PRDM6 MTND1P10 DDX18 RPL23 TWIST2 RGL4 RPS8P3 TSPAN18 ANKRD23
ERAL1 CRISPLD1 BTN3A1 ZNF566 AC002075.4 TTI1 TMC7 H3P36 RP11-889L3.1 RP11-139K1.2 LAPTM4A STK25 FBLN1 RPL18P10 CTB-50L17.14 PREP RP11-1023L17.2 SMIM13 FUNDC1 CUBN HTRA3 ZNF415 WASH4P TRUB2 PCDHB14
PDE11A COL16A1 RP11-486M3.3 LLPH KHDC1L BRIX1 YIPF7 DONSON TMEM64 THBS2 HECTD2 FNBP4 GRM6 LEKR1 TRIR NAP1L1 ZMYM1 GLT8D2 RP11-12A20.6 PCMTD1P7 PMP22 QKI CELF2 ABCG2 RP11-512G4.1
CTA-276O3.4 GNL1 ANO10 RP11-486A14.1 RP1-278E11.3 DDX43P2 IFIT2 YIPF5 ZNF696 UQCRFS1P2 NAF1 RDH16 MST1L ADAMTS7P4 IFI6 ZCCHC4 ADAM28 PSMB10 PLD3 MSS51 ZNF436 LUM TMEM68 CCDC91 WASF2

Transcription factor: TRERF1 (transcriptional regulating factor 1)
